Cebpb (CCAAT/enhancer binding protein beta) (part 5 of 8)
Mus musculus, UniBind robust binding sites

Method: ChIP-seq peaks with a well-placed motif match, within 1000 bases of a transcription start site; from most of the collection's experiments

Genes with a site, most supported first, continued:
Osbp, Gm32750, Sgms1os1, ENSMUSG00000114673, Dpp7, Ubac1, Rexo4, Spout1, Dolpp1, Ier5l, Bbln, ENSMUSG00000082931, Epc2, Gm13488, ENSMUSG00000083449, ENSMUSG00000089609, ENSMUSG00000088365, Mtx2, Dnajc10, Spi1, Chst1, 4631405J19Rik, ENSMUSG00000085417, Gm13874, Bdnf,
Mir674, Cdan1, 4930583P06Rik, Ciao1, Tmem127, Zc3h6, Gpcpd1, ENSMUSG00000001768, Cep250, D630003M21Rik, Adig, Wfdc16, Snx21, Gm14268, Cebpb, Ppdpf, Zgpat, Arfrp1, Gm25879, Gm37261, Gm42899, Gm8177, Tm4sf1, Ankub1, Sucnr1,
Gm5847, Gm38241, Ubqln4, ENSMUSG00000105288, Gm25820, Syt11, Dennd4b, S100a6, ENSMUSG00000104646, H2bc21, Gm43066, Gm10652, Mir7657, Gm43287, Gm43011, Gm43009, Gm43072, Srsf11, ENSMUSG00000083186, ENSMUSG00000080663, ENSMUSG00000046219, Lingo2, Dctn3, Pigo, Gm12503,
Dcaf10, Shb, Tdrd7, Gm12477, Dnajc25, ENSMUSG00000092345, Gm12593, Gm12543, Gm11751, Zdhhc21, Ifna5, Lepr, Cyb5rl, Cpt2, Slc1a7, ENSMUSG00000095676, Tmem125, Rlf, Mycbp, Utp11, Khdrbs1, ENSMUSG00000085517, Tinagl1, Zcchc17, Snrnp40,
Map3k6, Ubxn11, ENSMUSG00000098693, Epha8, Gm13039, ENSMUSG00000082140, Gm23405, Vamp3, Klhl21, Prxl2b, Atad3a, Atad3aos, Dvl1, Gm16008, Gm43478, Sri, Gm15730, Sema3c, Gm43214, Eif2b4, Snx17, Fgfr3, Nsd2, C1qtnf7, Gm43505,
Sepsecs, Gm43717, Gm31230, Mkrn1-ps1, Prkg2, ENSMUSG00000089809, Gm15844, Dgkq, Cmklr1, Svop, Fam222a, Triap1, Gatc, Rplp0, C330018A13Rik, Gm43361, A930024E05Rik, Orai1, ENSMUSG00000106555, Sumf2, Rhbdd2, Polr2j, Srrt, Pilrb1, Cyp3a13,
Micall2, Mafk, Mad1l1, Gm42431, Uspl1, Mm2pr, B3glct, Rnps1-ps, Nxph1, Gm15594, Tspan12, Gm30270, Asb15, Mir129-1, Gm43154, Trim24, Gm42962, Ndufb2, Gm16272, Tas2r137, Gm5111, Gm45021, Hottip, ENSMUSG00000099173, ENSMUSG00000099229,
ENSMUSG00000076530, Fabp1, Usp39, Gm44202, Slc4a5, Nat8f7, Nat8f3, Add2, Arhgap25, Gm44198, Gm43999, Vmn1r41, Trnt1, Gm44280, ENSMUSG00000080719, Mug5, Gm44009, Gm15987, ENSMUSG00000098359, ENSMUSG00000107728, Pyroxd1, ENSMUSG00000087852, Gm15720, Tmtc1, Gm20715,
Slc27a5, Sult2a5, Obox4-ps2, Ppp5c, Ceacam1, Cyp2a4, Gm42375, Fbxo27, ENSMUSG00000063623, Syne4, Gm44707, Mrgpra6, ENSMUSG00000088722, Cyfip1, Selenos, Gm45081, Gm7627, ENSMUSG00000109028, BC048679, Gm44919, Tmem126b, Rhog, Trim30a, Akip1, ENSMUSG00000089467,
Sox6, ENSMUSG00000030664, Rps15a, Arl6ip1, Katnip, Gtf3c1, Apobr, Gm23445, Gm44759, ENSMUSG00000109225, Gm44893, Oat, Abraxas2, ENSMUSG00000109834, Or2j6, Sirt3, Psmd13, Fadd, Gm44784, Gm44714, ENSMUSG00000084783, Fgl1, Gm15878, Gm45772, ENSMUSG00000109930,
Nat1, Cope, Ddx49, Mpv17l2, Slc5a5, Myo9b, Haus8, Dda1, Gm45435, Gm27048, Pkn1, ENSMUSG00000118643, Gm45427, Gm45765, Gm45258, Gm45892, Gm45725, Zdhhc1, Pkd1l3, Zfp821, Gm26132, Exosc6, Pdpr, Mbtps1, ENSMUSG00000110631,
Gm37497, Gm45856, Coa6, Gm45746, Zfp1006, Mtmr2, Keap1, Ccdc159, Tmem205, Swsap1, Gm27201, Gm48127, ENSMUSG00000110992, Gm16096, Gm48710, 4930546K05Rik, Gm47198, Rdx, 4930550C14Rik, Scaper, Clpx, ENSMUSG00000074232, Gm46146, Bcl2a1a, Morf4l1,
Gm2497, ENSMUSG00000046995, ENSMUSG00000099491, Usp19, Elp6, Myl3, Gm43814, Ccr4, Acaa1b, ENSMUSG00000111498, ENSMUSG00000092042, Gm47111, Exosc7, Zdhhc3, Cdcp1, Ppp1r3f, Atp6ap2, Gpr34, Mir5617, Upf3b, Aifm1, Mbnl3, Plac1, AW822252, Ccnq-ps1,
Naa10, Dkc1, ENSMUSG00000083736, ENSMUSG00000088278, Gk, Pdk3, Brwd3, 2810403D21Rik, Cldn2, Rnf138rt1, Lypla1, Rrs1, Rpl7, ENSMUSG00000101227, Gm26418, Gm38173, Nemp2, Gm29670, Gm18800, ENSMUSG00000087022, Flacc1, Nop58, Gm29640, Gm24788, Prkag3,
Gm28902, Cul3, Slc19a3, Mir6353, Gm37738, Chrnd, Arl4c, Mterf4, Gm28535, Gm28404, Gm24553, Mcm6, Gm1627, Gm37099, Gm38126, Prrc2c, Mgst3, Gm37502, Cd84, Akt3, Wdr26, ENSMUSG00000104419, ENSMUSG00000103478, ENSMUSG00000103942, Gm37491,
ENSMUSG00000104507, Gm48281, Nhsl1, Taar1, Akap7, Gm40617, Gm48084, Hddc2, Nt5dc1, ENSMUSG00000111368, Cep85l, Slc29a3, ENSMUSG00000112058, Nrbf2, Specc1l, Sumo3, Gm49325, Ube2g2, ENSMUSG00000112662, Mier2, Bsg, Prss57, Gamt, Sf3a2, Plekhj1,
Sgta, Snord37, Gm48657, Gm47599, Gm47671, Dusp6, Zc3h11d, Gm35722, 1700020G17Rik, Osbpl8, ENSMUSG00000112722, Gm32141, Zbtb39, Apof, Ascc2, ENSMUSG00000084280, ENSMUSG00000086839, Purb, ENSMUSG00000103828, Prorsd1, ENSMUSG00000085165, Acyp2, Gm12107, 4930597A21Rik, Nipal4,
ENSMUSG00000088205, Sec24a, ENSMUSG00000086460, ENSMUSG00000064718, Tvp23b, Adprm, Sco1, Ccdc42, ENSMUSG00000088910, Mpdu1, Mir1934, Ctdnep1, Elp5, ENSMUSG00000105100, Rpain, P2rx5, Traf4, ENSMUSG00000064540, Snord4a, Unc119, Ccl12, Tubd1, ENSMUSG00000088184, Col1a1, Gm29477,
Gm22423, Npepps, Gm11592, Ikzf3, Gm11939, Krtap16-1, Gm11615, Asb16, 2410004I01Rik, Map3k14, Icam2, Gm11656, Nup85, Gm25364, Galk1, Ccdc40, Tbc1d16, Faap100, Metrnl, Asxl2, Gm48898, Laptm4a, Kcns3, Nol10, ENSMUSG00000114024,
ENSMUSG00000113093, Eipr1, Fam110c, Prkar2b, ENSMUSG00000112865, Gm15901, Gm15902, Eapp, ENSMUSG00000113467, Sec23a, Synj2bp, S2bpcox16, Gm17191, ENSMUSG00000091947, Rnf113a2, Gm805, Snw1, Nrxn3, Ston2, Spata7, Rps6ka5, D130020L05Rik, Serpina1d, Tcl1, Gm19554,
Tnfaip2, Eif5, A530016L24Rik, Siva1, Ighj4, Ighv14-3, Ighv1-62-3, Or5t19-ps1, Vipr2, Gdi2, Akr1c19, ENSMUSG00000114017, Larp4b, Dip2c, Gm48783, Zfp184, Gm11280, H2bc12, Gm34639, Foxq1, Serpinb9, 1110046J04Rik, Gm48629, ENSMUSG00000114329, Gm29458,
ENSMUSG00000114843, Ogn, Gm26651, Hk3, Smad5, ENSMUSG00000098614, ENSMUSG00000098328, ENSMUSG00000098732, Hnrnpa0, Gm48441, Platr25, Gm47424, Zfp457, Cep72, ENSMUSG00000114522, Naip6, Ccdc125, Dimt1, Gm48533, ENSMUSG00000114656, Ngly1, Erc2, Itih1, Uqcc5, Gm23946,
Glud1, Shld2, Gm49303, ENSMUSG00000097533, Rem2, Mir6948, ENSMUSG00000040840, Dhrs4, Dhrs1, Nop9, Gzme, ENSMUSG00000094250, Eef1akmt1, 1700039M10Rik, ENSMUSG00000114720, Rcbtb1, Fam124a, Ccdc25, ENSMUSG00000114396, Rhobtb2, Bin3, Gm25517, ENSMUSG00000085133, Gm49031, ENSMUSG00000115408,
Gm10250, Wdr70, ENSMUSG00000089639, Ly6c2, Gm49411, Gm18911, Myh9, Tmem184b, Tnrc6b, Rtl6, Gramd4, ENSMUSG00000116424, ENSMUSG00000115699, Hdac7, Drc2, Lmbr1l, Bin2, Tmdd1, ENSMUSG00000106412, ENSMUSG00000102297, Nckap1l, Adcy9, Rpl39l, Abcc1, Gm49538,
Slc7a4, ENSMUSG00000088049, Gm31814, A230028O05Rik, Rpl35a, Fbxo40, Arhgap31, Tigit, ENSMUSG00000118485, G730013B05Rik, Gm49627, Adamts1, Rwdd2b, ENSMUSG00000083226, Brwd1, ENSMUSG00000117289, ENSMUSG00000116929, Gm49780, Gm49959, Zfp54, Tnfrsf12a, Flywch2, Prss22, Jpt2, Telo2,
Gm50295, Gm49741, ENSMUSG00000117007, Ubash3a, ENSMUSG00000116414, Rab11b, ENSMUSG00000090952, H2-DMa, Cyp21a1, Gm22589, H2-T22, Gm6034, H2-M6-ps, Or2i1, Zfp318, Trem5, Efna5, 4930583I09Rik, ENSMUSG00000117335, Myl12b, Spdyaos, Gm50064, Gm50079, Taf4b, Dsc2,
Ttr, Gm16090, Gm10548, Prob1, ENSMUSG00000118358, C330008A17Rik, ENSMUSG00000118117, Spink6, Mcc, Sema6a, Smim3, Mir122, Gm9926, ENSMUSG00000118294, Nfatc1, Gm50419, Tesmin, Gm48683, Kmt5b, Tmem134, Ccs, Ccdc87, Slc29a2, ENSMUSG00000117966, Gm50315,
Mir192, Mir194-2, Catsperz, Zfta, Slc22a29, Chrm1, 9830166K06Rik, Gm25855, Gm25894, Wdr74, Tut1, Myrf, Ccdc86, Ms4a7, Gm5692, Ms4a6d, Trpm6, Aldh1a7, Gm52981, Abhd17b, Cyp2c53-ps, Cyp2c72-ps, Cyp2c50, Zfyve27, Erlin1,
Slc68a1, Sfr1, ENSMUSG00000086882, ENSMUSG00000083043, Lhx3, Qsox2, F730016J06Rik, Gm22675, Ptpa, Fnbp1, Fibcd1, Prrc2b, Angptl2, Lhx2, Nek6, Galnt13, ENSMUSG00000084794, ENSMUSG00000082494, Or8u8, Or5i1, Or5d16, ENSMUSG00000081730, ENSMUSG00000083009, Hsd17b12, Lmo2,
Gm13936, 4930412B13Rik, ENSMUSG00000081219, Slc28a2b, Sppl2a, Astl, Fahd2a, Mkks, Slx4ip, Gm56450, Dstn, ENSMUSG00000081450, Sec23b, ENSMUSG00000086407, ENSMUSG00000093306, ENSMUSG00000089499, Jph2, Dnttip1, Ncoa5, Gm14267, Slc9a8, Cables2, Fabp12, Ca2, Cpa3,
Gm43672, Eif5a2, 1700112D23Rik, Zmat3, Gm43821, 4930577N17Rik, Gm30173, P2ry12, Gm37715, ENSMUSG00000103695, Tigd4, Dclk2, S100a16, Psmb4, Tnfaip8l2, Mir7014, Hmgcs2, Dennd2c, ENSMUSG00000085754, ENSMUSG00000089664, Stxbp3, Gm29151, Trmt13, Gm42892, Dnttip2,
Cisd2, Gtf2b, ENSMUSG00000105407, ENSMUSG00000105797, Zzz3, Gm25757, Lrrc40, Gm43362, Depdc1a, Sdcbp, Gm11801, Ndufaf6, ENSMUSG00000086103, Necab1, ENSMUSG00000084408, Pm20d2, Slc25a51, Rnf20, ENSMUSG00000084404, ENSMUSG00000085654, ENSMUSG00000073843, Gm11212, Tle1, C630043F03Rik, Rasef,
ENSMUSG00000078480, Gm13273, Gm13282, Mysm1, ENSMUSG00000086251, Itgb3bp, Gm24468, Gm12801, Lrp8, Spata6, Gpbp1l1, Mutyh, Toe1, ENSMUSG00000087807, Foxj3, Frg2f1, Gm12888, ENSMUSG00000089588, Tmem39b, Spocd1, Nr0b2, Zbtb40, Cda, ENSMUSG00000080708, Padi2,
Casp9, Gm42346, Fbxo6, Gm13203, A430005L14Rik, Gm10563, Ankrd65, ENSMUSG00000098638, AW011738, ENSMUSG00000106658, ENSMUSG00000062038, Cdhr17, Hadha, Hadhb, Gm43850, Nelfa, Rnf4, ENSMUSG00000107259, Sult1b1, Ereg, Gm19610, Naaa, ENSMUSG00000106586, ENSMUSG00000097877, Ibsp,
Evi5, Gm42778, Gm43676, Gm43353, Mir7229, Tmem119, Dynll1, Acad12, Atxn2, Tctn1, Anapc7, Gm43360, Ift81, Bcl7a, ENSMUSG00000087336, Gm42907, Diablo, Ubc, Pilra, ENSMUSG00000106435, Zscan21, ENSMUSG00000090981, Aimp2, ENSMUSG00000079109, Mtus2,
Dlx6, ENSMUSG00000099244, ENSMUSG00000106871, Irf5, Ptn, Dennd2a, Tmem178b, Trbv5, Tas2r144, Casp2, Pdia4, Hoxa2, Fkbp9, ENSMUSG00000092394, Il23r, Gm44186, Reep1, Chchd6, 4930511E03Rik, Nup50l, Prok2, ENSMUSG00000108076, Gm43947, Brpf1, Atp2b2,
Gm44076, Gm44154, Gm43934, C1rb, Gprc5d, Gucy2c, St8sia1, Shisa7, Zbtb45, ENSMUSG00000118562, Dmrtc2, Lypd4, ENSMUSG00000086868, Ggn, Zfp74, Haus5, Gm21982, Tmem147, Tmem147os, Cd22, Gpatch1, Zfp619, 1700008O03Rik, Ptov1, Gm15545,
Prmt1, Tmem143, Syngr4, Peg12, Gm45102, ENSMUSG00000108821, Gm30459, AU020206, ENSMUSG00000089453, Fah, Pak1, Omp, Lrrc32, Stard10, Rrm1, ENSMUSG00000086414, Eif3f, Gm21123, Gm45614, Gde1, ENSMUSG00000108697, Sgf29, 2510046G10Rik, Kctd13, Bag3,
Zranb1, Adam12, Glrx3, Bnip3, Urah, Slc67a1, Abhd13, 9530052E02Rik, Arhgef7, 6820431F20Rik, ENSMUSG00000088736, Msr1, Cdkn2aip, Asb5, Npy1r, Mcm5, Gm9725, Gm45449, Ptger1, ENSMUSG00000074178, Tent4b, Adgrg3, Gm39234, Map1lc3b, ENSMUSG00000110498,
Gm47559, Hephl1, Taf1d, Gm39317, Gm26787, Or8b54, Or10d1, Or4d5, Abcg4, Kmt2a, Il10ra, Arhgap20, Isl2, Gm17226, Gm36940, Insyn1, Kif23, Rora, Gm37023, ENSMUSG00000102971, ENSMUSG00000105435, Gm26903, Sack1b, Gsta5, Gm29605,
Plscr2, Dipk2a, Cep70, Gm38327, Msl2, ENSMUSG00000101001, Gm7364, ENSMUSG00000099373, Rbm5, Rpl14, Gm47092, ENSMUSG00000093217, Stk26, Mcf2, Gm14846, Gdi1, Gm22472, Nono, 5530601H04Rik, Fnd3c2, Rtl3, Gm4916, Gm38390, Maged2, Gm15185,
Bclaf3, Asb11, Snord87, Snhg6, Prex2, Gm29663, Gm38223, Xkr9, Terf1, Eloc, D030040B21Rik, Il17a, Vma22, Gm28415, 1110002O04Rik, Cnnm4, Gm28320, Myo1b, ENSMUSG00000088353, Gm37373, Aox3, Gm28803, Gm11576, ENSMUSG00000073656, ENSMUSG00000101387,
ENSMUSG00000094655, ENSMUSG00000094050, Gm29185, Zfp142, Bcs1l, Gm15375, Gm15371, Ramp1, St8sia4, Serpinb8, C4bp, Etnk2, Gm38140, Ppp1r12b, Ptprv, Crb1, Cfhr1, Gm37777, Dhx9, Rgs16, Gm29282, Gm37809, ENSMUSG00000066752, Tiprl, Pou2f1,
ENSMUSG00000088246, ENSMUSG00000096772, Ufc1, Igsf9, Tagln2, ENSMUSG00000103367, ENSMUSG00000055676, Gm38332, Dusp10, 1700056E22Rik, ENSMUSG00000097845, Rcor3, Mir3962, Cr1l, Zbtb2, Shprh, ENSMUSG00000098635, Gm47760, Cited2, ENSMUSG00000111447, ENSMUSG00000111227, Gm9767, Cenpw, Gm48197, ENSMUSG00000111620,
Armc2, 1700016J18Rik, Sec63, Dcbld1, ENSMUSG00000112332, Prf1, Gm7530, Snrpd3, Gucd1, Slc5a4b, Gatd3a, Rnf126, Ptbp1, Lmnb2, Mir5615-2, Mir5615-1, Mfsd12, Nfic, Gm47244, Gm37908, Nuak1, Gm47962, Gm5174, 1810014B01Rik, ENSMUSG00000079183,
Gm23698, Grip1, Grip1os3, Gm30539, Atp5f1b, ENSMUSG00000111947, Coq10a, Morc2a, Etaa1, ENSMUSG00000086468, Sptbn1, Ubtd2, Rars1, Pwwp2a, Gm25296, Or2y1b, N4bp3, D930048N14Rik, Ppp2ca, Acsl6, Gm24198, ENSMUSG00000082180, ENSMUSG00000089280, Gm12258, ENSMUSG00000088956,
Gm12276, Hs3st3b1, Cfap52, Arhgef15, Kcnab3os, ENSMUSG00000094154, Srr, Smg6, Gm28180, Gm12341, Tlcd1, Tmem98, Ccl9, E230016K23Rik, Gm11429, Mrm1, Rps6kb1, Gm11496, Gm11494, Tob1, Acsf2, Phb1, Grb7, ENSMUSG00000077285, Krt10,
Fkbp10, Mlx, G6pc1, Kcnj16, ENSMUSG00000085651, Gm11762, Sirt7, Tbcd, Kif3c, Mir6387, Gm22748, Arl4a, Arl4aos, Gm34304, Gm48779, Ppp2r3c, Cdkl1, ENSMUSG00000020992, Tmx1, Dact1, Gm48653, 9430078K24Rik, Cox16, Map3k9, ENSMUSG00000113303,
Vipas39, Gpr65, Gm47567, Gm47370, Ccdc88c, Ppp4r3a, Slc24a4, Gm47166, Gm47267, Serpina1c, Clmn, Traf3, ENSMUSG00000113088, Cep170b, Ighv14-2, ENSMUSG00000094694, Ighv8-4, ENSMUSG00000095519, Pfkp, Epdr1, H2bc22, H2ac22, ENSMUSG00000106281, Gm48356, C230035I16Rik,
Gm47731, Nol7, Mylip, ENSMUSG00000113987, Zfp169, ENSMUSG00000053181, Gm47360, Zfp759, Zfp58, Arsk, Skic3, Mtx3, Kdg4, ENSMUSG00000104214, ENSMUSG00000114775, Ccno, Gm47558, ENSMUSG00000096021, Fam107a, Gm41096, ENSMUSG00000084940, Gm23502, 4930572O13Rik, Itih3, Wdfy4,
Ccser2, Gm15516, Gm10371, Gm49132, Gm41148, Tep1, Gm26782, Supt16, Snord8, Traj51, Ltb4r1, Gm49298, Rnaseh2b, ENSMUSG00000114697, Gm41206, Htr2a, Serp2, Gpc6, Ipo5, ENSMUSG00000114998, Gm2150, ENSMUSG00000088749, C1qtnf3, Golph3, 1810049J17Rik,
Ywhaz, ENSMUSG00000115249, Gm49090, ENSMUSG00000115587, Atp6v1c1, Gm33251, ENSMUSG00000115563, Gm41322, Anxa13, ENSMUSG00000101167, ENSMUSG00000115862, Gm17140, ENSMUSG00000102028, BC024139, Zfp647, Gm6506, Ddx17, Tomm22, Syngr1, Cyp2d36-ps, Cyp2d40, Mir6392, Gm49539, Sco2, Chkb,
ENSMUSG00000079242, Gm44502, Cacnb3, ENSMUSG00000100084, ENSMUSG00000105236, Gtsf1, ENSMUSG00000008658, Tvp23a, Gm49536, ENSMUSG00000115882, Ranbp1, Trmt2a, Map6d1, ENSMUSG00000116913, Rtp4, Iqcg, Umps, 4930565N06Rik, Adprh, ENSMUSG00000097576, 4932412D23Rik, Tmem45a, Gm15839, Tomm70a, Gm49701,
Gm7860, Arid1b, Tagap, Prkn, Pacrg, Gm49964, BC002059, Zfp40, ENSMUSG00000109027, Gm50316, Mir7214, Gm49793, Gm23887, Gm16195, Tuba-rs1, Notch3, Zfp101, Zfp414, Nelfe, Skic2, H2-Q10, Atat1, Trim15, Or1o3, Or5v1b,
Or2h15, Crisp3, Tjap1, Oard1, ENSMUSG00000117009, ENSMUSG00000107684, Zfp119b, Vav1, Txndc2, Twsg1, Wdr43, Heatr5b, Eif2ak2, Gm49984, Atl2, Gm29052, Haao, ENSMUSG00000117446, Prkce, LOC118568368, Gm26244, Ss18, Kctd1, Asxl3, Galnt1,
ENSMUSG00000103081, ENSMUSG00000083766, Fgf1, Rbm27, Gm4013, A930012L18Rik, Ccdc112, Gm22597, Gm37828, ENSMUSG00000089095, Bvht, Grpel2, 1500015A07Rik, Gnal, ENSMUSG00000088753, ENSMUSG00000064706, Setbp1, Adnp2, Gm50389, Lrp5, Gstp1, Pcx, Sipa1, Slc22a26, Slc22a27,
Stx5a, Tex54, Eml3, Rom1, Fads1, Pepf, Gm28935, Gm8369, Lpxn, Gna14, Ostf1, Nmrk1, Gm50342, Dmrt1, Papss2, Lipa, Slc16a12, Cwf19l1, Gm50302, Casp7, Gm19956, Bend7, Il2ra, Gm13326, Mllt10,
Il36a, Entpd8, Cysrt1, Gbgt1, Exosc2, Garnl3, Gm13584, ENSMUSG00000098320, Gm13525, Mmadhc, Gm13483, Gm13495, ENSMUSG00000088994, Mir7224, B3galt1, Chrna1, Rbm45, Pde1a, Dusp19, Zswim2, Or9m1b, Agbl2, ENSMUSG00000091037, Frey1, Gm13913,
Mga, Map1a, Gm14978, Slc30a4, Tgm3, Hao1, Otor, Gm14159, Pofut1, Trp53inp2, Phf20, Epb41l1, Gm25187, Stk4, Gm14237, 1700028P15Rik, Ppp1r3d, Fam217b, Chmp4c, Slc2a2, Ttc14, Anxa5, 1810062G17Rik, Mir7009, Gm42751,
Pcdh10, 2610316D01Rik, Gm29741, ENSMUSG00000102715, Gm30074, Cog6, Kcnab1, Gria2, ENSMUSG00000056023, ENSMUSG00000087902, Gm3764, She, Lce6a, Slc22a15, Gm43241, Gm42682, ENSMUSG00000000562, Gm53046, Gm12502, Gnai3, Sass6, Gm10959, Gm42823, Gm42974, Gm22293,
Gm22322, 9530052C20Rik, Gm43447, Prkacb, Ifi44l, Gm31739, Tnni3k, Gm6520, Ankrd13c, Lyn, Gm11795, Rbm12b1, Mmp16, Pnisr, Gm11916, Ube2j1, 4933421O10Rik, ENSMUSG00000084119, Tzmp1, Nr4a3, Cavin4, ENSMUSG00000086267, Gm12507, Gm12506, Mup6,
Mup7, Mup10, Mup-ps20, Mpdz, ENSMUSG00000084851, Gm27046, ENSMUSG00000098669, ENSMUSG00000083377, ENSMUSG00000048747, 0610025J13Rik, Ube2u, ENSMUSG00000081553, Gm12731, Mrpl37, ENSMUSG00000087195, ENSMUSG00000088014, Cmpk1, Gm24045, ENSMUSG00000028700, Gm22154, Tlr12, Zfp362, Rnf19b, Gm12978, ENSMUSG00000064949,
Rcc1, Cd52, Rsrp1, Il22ra1, Gm13006, Rap1gap, Rap1gapos, Akr7a5, Slc66a1, Angptl7, Ctnnbip1, Gm24381, Tmem240, 1500002C15Rik, Wdr46-ps, Gm28710, Armc10, Fbxl13, Gm43058, Gm2420, Gm43693, Gm43457, Nop14, Gm24878, Gm43762,
Gm42966, Gm42772, Zcchc4, Rbpj, Tlr6, Fam114a1, Mir574, Gm43004, Ppat, Paics, Grsf1, Cdc7, Gm26079, Tfip11, Gm43274, ENSMUSG00000086847, Gm43413, Snrnp35, Muc17, ENSMUSG00000029720, Lrch4, Cnpy4, Taf6, Brat1, Baiap2l1,
Dmrt1i, Polr1d, Flt3, Gm20714, Gm27190, ENSMUSG00000099178, Foxp2, Ccdc136, ENSMUSG00000092956, Flnc, Mest, Tcaf1, Or2a7, Zfp786, Zfp862-ps, Gm7932, Gsdme, Gm44109, ENSMUSG00000118645, Hoxa10, Mindy4, Avl9, Vmn1r4, Nap1l5, Tnip3,
Gm31520, 2610300M13Rik, Ggcx, Spr, Cct7, Pradc1, Gm44416, Gm43997, Tmf1, Frmd4b, ENSMUSG00000107751, Gm45083, Zfp248, Ninj2, Gm44124, Gm10420, Foxj2, Cops7a, Mir3098, Tuba3a, Plekhg6, Rad51ap1, Ferry3, Fgf23, Cracr2a,
Gm26160, Magohb, Gprc5a, Mgp, Slco1a6, Abcc9, C2cd5, Irag2, Gm15873, Zfp444, Zik1, Trim28, Gemin7, Clasrp, Gm44658, Zfp180, Cyp2g1, Coq8b, Dll3, Dpf1, Pdcd2l, Gm45094, Gm33989, Klk1b14-ps, Gm45564,
Atp10a, ENSMUSG00000109342, Mctp2, ENSMUSG00000108460, 3110040N11Rik, Gm45016, Mesd, Gm49493, Tmem126a, Rsf1os1, Gm3200, ENSMUSG00000110239, Xntrpc, Xndc1, Stim1, Or51r1, Gm9132, Zbed5-ps, ENSMUSG00000085945, ENSMUSG00000106046, 4930543E12Rik, Gm45355, Ldaf1, Plk1, ENSMUSG00000086942,
Tnrc6a, Zfp747, Gm45204, Ctbp2, Tspan4, Tspan32, Tpcn2, Rps23rg1, ENSMUSG00000110245, Gm18991, Gm15348, Tdrp, Mcph1, Tpte, Polb, Tm2d2, Tacc1, Brf2, Mfhas1, Prag1, Asah1, Klkb1, Neil3, Gm23329, 1700001D01Rik,
Slc25a42, Homer3, Map1s, Use1, Or2z9, Mir27a, Mir24-2, Mir23a, Gm26532, Mir3074-2, Siah1a, Gm27168, Tox3, Gm24254, Gm45332, Tk2, Gm22148, Ces2a, ENSMUSG00000089748, ENSMUSG00000110613, Gm45721, Gm37609, ENSMUSG00000064450, Cpne7, Gm17535,
Ddi1, Gm45730, Icam1, Icam5, Acp5, Pigyl, Zfp872, Cdon, Gm48717, Gm10177, Or10d3, AW551984, Or10d1b, Gm48736, Gm35835, Nectin1, A030010E16Rik, Upk2, Gm6981, Tnfaip8l3, Ireb2, ENSMUSG00000076281, Mpi, ENSMUSG00000103486, Gm47271,
ENSMUSG00000095956, Skor1, Rpl4, Zwilch, Gm24289, ENSMUSG00000095738, Gm17749, Adam10, ENSMUSG00000110856, Filip1, Gm37941, Tbc1d2b, Tfdp2, Rbp1, Gm37637, 6430571L13Rik, Tusc2, Camkv, Cspg5, ENSMUSG00000089718, Clasp2, Cmtm8, Exog, Porcn, Mir221,
Cfp, Ndufa1, Rnf113a1, Zfp280c, Slc25a14, Gm15034, Etd, Cd40lg, Prrg3, Tafazzin, Dnase1l1, Gm14764, ENSMUSG00000081796, ENSMUSG00000109459, ENSMUSG00000085314, Gm14902, Tent5d, Gm14985, Mir7093, Rtl9, ENSMUSG00000065943, ENSMUSG00000088709, Gm37988, Pi15, Gm37591,
Ankrd39, ENSMUSG00000102231, Cracdl, Gm37265, Cnot11, Slc9a4, Gm35801, Tmem182, Gm3489, Gm28323, Gm37863, ENSMUSG00000089822, Ppil3, Klf7, Mettl21a, Akr1cl, Gm37930, Gm28818, Gm37884, Gpr55, Sag, LOC102637806, Erfe, Or6b2, Or6b3,
Ing5, Gm27184, Tmem185b, Acmsd, Gm37407, Il20, Il10, Klhdc8a, ENSMUSG00000077846, ENSMUSG00000097988, Gm28883, Camsap2, Colgalt2, C230024C17Rik, Gm29291, Gm9530, ENSMUSG00000077419, 1600012P17Rik, Gm37767, Vamp4, Ccdc181, Gm26685, Gm7626, Pogk, ENSMUSG00000095752,
Alyref2, Or6n2, ENSMUSG00000101746, Kif28, Enah, Gm17968, Gm37516, Gm37272, Esrrg, Gm38188, Traf3ip3, ENSMUSG00000103867, Iyd, Katna1, Gm30906, Gm48843, Gm37299, LOC139637970, Tbpl1, ENSMUSG00000081259, Gm48159, Rnf217, Gm47844, ENSMUSG00000111358, Slc60a2b,
ENSMUSG00000097890, ENSMUSG00000111665, Gm16546, Asf1a, ENSMUSG00000112327, Gcc2, ENSMUSG00000094824, ENSMUSG00000077090, Lrrc20, Zfp365, Gm15647, Gm46234, 2610028H24Rik, ENSMUSG00000085468, Pcbp3, Slc1a6, Cdc34, Midn, Thop1, Dohh, Gm10778, ENSMUSG00000111699, Nup37, Gm15963, Gm47600,
ENSMUSG00000112289, Gm20758, Cct2, ENSMUSG00000112711, ENSMUSG00000112470, ENSMUSG00000112029, ENSMUSG00000104443, Gm38289, Gm9111, Snord59a, Erbb3, Cdk2, Dgka, Osm, Nf2, Snora9, Snhg15, Fignl1, Ccdc85a, Ccdc88a, Gm12092, Adra1b, ENSMUSG00000086686, Gm16033, Cyfip2,
Gm5431, Col23a1, Skp1, Gm12207, Rad50, Gm12213, Sparc, Hand1, Gm12246, Gemin5, Mprip, Nt5m, Smcr8, Ulk2, Fbxw10, ENSMUSG00000055134, Aurkb, Tnfsfm13, Tnfsf12, Kif1c, ENSMUSG00000093858, Mis12, Rps12-ps19, Gm16075, Taok1,
Mir7653, Gm3948, Ccl11, ENSMUSG00000081828, Slfn2, Rpl9-ps1, Gm11437, Gdpd1, Septin4, Gm11505, Msi2, Tom1l1, Slc35b1, Gm11537, Socs7, Gm11940, Krtap1-5, Krtap2-22, Gm14182, Gm52966, Rab5c, Stat5a, Naglu, Aarsd1, Rundc1,
Gm27029, Ptges3l, Rpl27, Arl4d, Tmem101, Lsm12, Arf2, ENSMUSG00000086078, Dnai2, Cdr2l, Fbf1, Bahcc1, Hgs, Arl16, Mir6936, 5033421B08Rik, Gm48791, Gm35208, Lratd1, Gm48606, Greb1, Hpcal1, Rsad2, Sntg2, ENSMUSG00000052376,
ENSMUSG00000114135, Gm47954, Gm7550, Pax9, Lrr1, Pygl, Gm46355, ENSMUSG00000113707, Six4, Snapc1, Vti1b, Papln, Zfp410, Gm47484, Isca2, Npc2, Gm47817, Gm48008, Eif1ad17, Gm47742, Gm25203, Lyset, Moap1, ENSMUSG00000113722, Setd3,
Dync1h1, Gm35558, Wdr20, Bag5, Klc1, Tedc1, Gm37838, ENSMUSG00000102301, ENSMUSG00000076688, Ighv8-9, Ighv1-67, ENSMUSG00000096020, Ighv1-77, ENSMUSG00000094689, ENSMUSG00000096694, Calm5, Akr1c12, Gm35413, Gm25496, Gm48491, ENSMUSG00000113432, Gm18131, H2bc15, H4c17, Gm11290,
Gm11333, Slc17a1, Prl8a1, ENSMUSG00000087276, Wrnip1, Gm47065, Tmem170b, Adtrp, ENSMUSG00000097375, Gm37238, ENSMUSG00000091383, ENSMUSG00000106200, Syk, Fam193b, B4galt7, Hnrnpk, Gm47942, Gm48397, Cdk20, ENSMUSG00000113696, Gm47250, Zfp455, Krabd5, 4930525G20Rik, Irx1,
Gm47470, Rhobtb3, ENSMUSG00000114401, Nr2f1, ENSMUSG00000114836, Snord138, ENSMUSG00000093106, Gm47216, Iqgap2, Gm48579, Naip5, Gm29341, Gm54655, Map3k1, Gm48802, Gm48879, Il31ra, Gpx8, ENSMUSG00000114659, Gm47463, Tmem267, 3110070M22Rik, Gm47763, Zcchc24, Gm24998,
Fam25a, Ear10, 4930431P03Rik, Psmc6, Gm49137, 4930538L07Rik, Trav6-7-dv9, ENSMUSG00000105090, Traj55, Gm23596, Pspc1, Micu2, ENSMUSG00000097303, Gm33472, Cab39l, Setdb2, Trim13, Defb48, Fbxo16, Dgkh, Wbp4, ENSMUSG00000115505, ENSMUSG00000102112, Il7r, Cdh18,
ENSMUSG00000115840, Gm49265, Gm49266, Mir7117, Otulinl, Ctnnd2, Gm49215, Mtdh, ENSMUSG00000084738, Osr2, Gm41307, Gm49077, Gm19303, Eif3h, Gm49211, ENSMUSG00000098595, Zfat, Jrk, Gm17189, 1110038F14Rik, Mb, Il2rb, ENSMUSG00000064409, Dnal4, LOC139637971,
A430088P11Rik, Gm49512, Cyp2d9, ENSMUSG00000099086, A4galt, Phf21b, 5031439G07Rik, Wnt7b, Mir7118, ENSMUSG00000118456, Ddn, Rhebl1, ENSMUSG00000095635, Gm27209, Ankrd33, Espl1, Gm49479, Tarbp2, Hotair, ENSMUSG00000098572, Hoxc10, Ppp1r1a, Coro7, ENSMUSG00000087168, 1700003L19Rik,
Mzt2, Top3b, ENSMUSG00000116936, Septin5, Or2aj5, Gm15760, ENSMUSG00000116946, ENSMUSG00000095160, Gm49728, ENSMUSG00000116728, Tmem39a, Boc, Mir3081, Abi3bp, Stx19, Robo1, Krtap7-1, ENSMUSG00000116589, Dyrk1a, ENSMUSG00000088269, Serac1, Gtf2h5, Rnaset2b, Gm49721, T2,
Gm49962, Gm24867, Thbs2, Rhbdl1, Pgap6, Dusp1, Pnpla1, Cmtr1, Gm50245, Pknox1, Ephx3, Zfp763, Slc39a7, Rxrb, Gm20427, Btnl2, Slc44a4, Bag6, H2-Q4, Vars2, ENSMUSG00000092219, Gm20442, Ppp1r18, ENSMUSG00000092556, Rsph9,
Tbc1d5, Sult1c2-ps1, Stap2, Mpnd, Ubxn6, Ticam1, Crb3, Gm20703, Gm49923, Gm50020, Cyp1b1, Ppp1r21, Fshr, Nrxn1, Wac, Gm29199, Gm50063, Rmp24, Sap130, Sft2d3, Lims2, Zmat2, Pcdhga4, ENSMUSG00000118193, Spink12,
ENSMUSG00000117411, Gm27026, Phax, Dctn4, Gm25834, Gm37774, Spink10, Gm24504, Gm50153, Spire1, Psmg2, Cep76, Mc2r, Gm31908, Mbd1, Gm10532, Siglec15, Gm30889, Cndp1, Gm7798, Gm16312, ENSMUSG00000117718, Sart1, ENSMUSG00000117959, Lrrn4cl,
Gm36913, Vwce, Ms4a4b, Ms4a6c, Pfpl, ENSMUSG00000118126, Pcsk5, Gm50378, Gm20616, Ak3, ENSMUSG00000087783, ENSMUSG00000092994, Myof, Hells, Pdzd7, Lbx1, Gm24610, Shoc2, Bbip1, Gm31912, Eno4, Pdzd8, Rab11fip2, Acbd7, ENSMUSG00000086018,
Prpf18, ENSMUSG00000085716, Gm13270, Arhgap21, Entpd2, Med27, Rapgef1, BC005624, Usp20, Gpr107, D330023K18Rik, Rpl12, Snora65, Rab14, Gm13546, Rbms1, Gm13603, ENSMUSG00000086231, ENSMUSG00000086546, ENSMUSG00000100303, Cyct, Ccdc141, Itgav, ENSMUSG00000097187, Ssrp1,
2810002D19Rik, ENSMUSG00000085110, Gm13878, Depdc7, Meis2, Gm13981, Srp14, Gm14091, Ell3, Duoxa1, Sema6d, ENSMUSG00000065851, Gm29010, ENSMUSG00000109931, Anapc1, Nop56, ENSMUSG00000077004, AU019990, ENSMUSG00000081243, ENSMUSG00000083879, A930019D19Rik, Gm14119, Gm14132, Fkbp1a, Ttll9,
ENSMUSG00000089898, Tspyl3, Bpifb5, Snta1, ENSMUSG00000076231, ENSMUSG00000081751, Src, Actr5, Sdc4, Pltp, Stau1, A530013C23Rik, ENSMUSG00000085949, Bmp7, Fabp9, Cpb1, Nceh1, Mannr, Gm38066, Gm37353, Gm5148, ENSMUSG00000089520, Intu, Gm31415, Setd7,
ENSMUSG00000104166, ENSMUSG00000065070, ENSMUSG00000102510, Gm20750, Alg5, Shox2, Mlf1, Gm37685, Mir7010, Rbm46, Trim2, Gm43714, Tpm3, S100a14, Gm37245, Tdrkh, ENSMUSG00000097515, Gm42463, Lysmd1, Scnm1, Sf3b4, ENSMUSG00000097204, Gm20632, Fcgr1, Pias3,
Hsd3b6, Wars2, Vtcn1, Gm43135, ENSMUSG00000106296, Gm43065, Rsbn1, Gm43331, Rbm15, Csf1, Gm43233, Taf13, Eeig2, Ntng1, Gm43300, Fabp2, Camk2d, Gm43006, Lamtor3, Gm43689, Metap1, Rpl9-ps8, Ccn1, ENSMUSG00000103349, Gm43575,
AI115009, Tox, Trp53inp1, Runx1t1, Slc26a7, ENSMUSG00000083376, 1700025O08Rik, Gm12402, Dcaf12, Ccdc107, Rmrp, Clta, Trmt10b, Alg2, ENSMUSG00000083153, Slc44a1, Gm25687, Rnf183, Bspry, ENSMUSG00000085223, ENSMUSG00000065913, ENSMUSG00000083943, Gm11250, 2310002L09Rik, ENSMUSG00000085482,
Saxo1, ENSMUSG00000085108, Gm12852, Cc2d1b, Gm12743, ENSMUSG00000082771, Cyp4a12b, Cyp4a32, Rad54l, 2610528J11Rik, Ppcs, Zmynd12, Zfp69, Gm12939, Gjb4, Gm12979, Mecr, ENSMUSG00000080615, Gpr3, Sfn, ENSMUSG00000092812, Clic4, Ldlrad2, Eif4g3, Ddost,
Spata21, Dnajc16, 4930455G09Rik, Dffa, Tmem201, Slc2a5, ENSMUSG00000087094, Dnajc11, Nol9, Tas1r1, Gm13645, Gm25880, Faap20, Cdk11b, Gm16023, Tnfrsf4, Rnf223, Agrn, Steap1, Gm42686, Dmtf1, Gm29066, Rint1, ENSMUSG00000095205, Crygn,
Dpp6, Ube3c, Mir3473e, Ywhah, Cd38, Nipal1, 1700019F05Rik, Scfd2, Tmem165, Srp72, Uba6, Ugt2b34, ENSMUSG00000088075, Btc, Cxcl9, Gm33100, Gm43365, Zfp605, Lrcol1, Gm42779, 1700069L16Rik, Trpv4, Tchp, Mir7028, Hnf1a,
Srrm4, Gm43052, Rpl6, Gm26205, Hvcn1, Fam216a, Gpn3, Clip1, Fkbp6, Ssc4d, Pop7, 9130604C24Rik, Pilrb2, Gm43338, Gm43378, Ccz1, ENSMUSG00000093856, Lmtk2, Cyp3a11, ENSMUSG00000080002, Col1a2, Gm43921, Pon1, Slc25a13, Cav2
